Organism: Mus musculus (genes given as human orthologs)
Source: Harmonizome dataset WikiPathways Pathways 2014
Set type: pathway

Genes (30):
- AGL (amylo-alpha-1,6-glucosidase and 4-alpha-glucanotransferase)
- GBE1 (1,4-alpha-glucan branching enzyme 1)
- GSK3A (glycogen synthase kinase 3 alpha)
- GSK3B (glycogen synthase kinase 3 beta)
- GYG1 (glycogenin 1)
- GYS1 (glycogen synthase 1)
- GYS2 (glycogen synthase 2)
- PGM1 (phosphoglucomutase 1)
- PHKA1 (phosphorylase kinase regulatory subunit alpha 1)
- PHKA2 (phosphorylase kinase regulatory subunit alpha 2)
- PHKB (phosphorylase kinase regulatory subunit beta)
- PHKG1 (phosphorylase kinase catalytic subunit gamma 1)
- PHKG2 (phosphorylase kinase catalytic subunit gamma 2)
- PPP2CA (protein phosphatase 2 catalytic subunit alpha)
- PPP2CB (protein phosphatase 2 catalytic subunit beta)
- PPP2R1A (protein phosphatase 2 scaffold subunit Aalpha)
- PPP2R1B (protein phosphatase 2 scaffold subunit Abeta)
- PPP2R2A (protein phosphatase 2 regulatory subunit Balpha)
- PPP2R2B (protein phosphatase 2 regulatory subunit Bbeta)
- PPP2R2C (protein phosphatase 2 regulatory subunit Bgamma)
- PPP2R3A (protein phosphatase 2 regulatory subunit B''alpha)
- PPP2R5A (protein phosphatase 2 regulatory subunit B'alpha)
- PPP2R5B (protein phosphatase 2 regulatory subunit B'beta)
- PPP2R5D (protein phosphatase 2 regulatory subunit B'delta)
- PPP2R5E (protein phosphatase 2 regulatory subunit B'epsilon)
- PTPA (protein phosphatase 2 phosphatase activator)
- PYGB (glycogen phosphorylase B)
- PYGL (glycogen phosphorylase L)
- PYGM (glycogen phosphorylase, muscle associated)
- UGP2 (UDP-glucose pyrophosphorylase 2)

Set: Glycogen Metabolism(Mus musculus)
Link: http://www.wikipathways.org/instance/WP317_r70007
